Organism: Homo sapiens
Source: TargetScan Human 7.2
Method: predicted from conserved seed matches in 3' UTRs; 8mer sites are usually the strongest, then 7mer-m8 and 7mer-A1

Predicted targets whose best site is 7mer-a1 (18):
- ACTRT3 (actin related protein T3)
- CD40LG (CD40 ligand)
- DESI1 (desumoylating isopeptidase 1)
- DVL3 (dishevelled segment polarity protein 3)
- GLI3 (GLI family zinc finger 3)
- KCTD21 (potassium channel tetramerization domain containing 21)
- MSL2 (MSL complex subunit 2)
- PARVA (parvin alpha)
- PRKCA (protein kinase C alpha)
- PRPF4 (pre-mRNA splicing tri-snRNP complex factor PRPF4)
- RFESD (Rieske Fe-S domain containing)
- SCUBE3 (signal peptide, CUB domain and EGF like domain containing 3)
- SHOC2 (SHOC2 leucine rich repeat scaffold protein)
- SOX4 (SRY-box transcription factor 4)
- WASF3 (WASP family member 3)
- ZFP69B (ZFP69 zinc finger protein B)
- ZNF286B (zinc finger protein 286B (pseudogene))
- ZNRF3 (zinc and ring finger 3)

Predicted targets whose best site is 7mer-m8 (40):
- ACOT13 (acyl-CoA thioesterase 13)
- AGAP2 (ArfGAP with GTPase domain, ankyrin repeat and PH domain 2)
- AHCY (adenosylhomocysteinase)
- ANKRD23 (ankyrin repeat domain 23)
- C20orf144 (chromosome 20 open reading frame 144)
- CALN1 (calneuron 1)
- CNDP1 (carnosine dipeptidase 1)
- COL4A4 (collagen type IV alpha 4 chain)
- FKBP4 (FKBP prolyl isomerase 4)
- GRIN2B (glutamate ionotropic receptor NMDA type subunit 2B)
- HMGN2 (high mobility group nucleosomal binding domain 2)
- ITGA9 (integrin subunit alpha 9)
- KCTD10 (potassium channel tetramerization domain containing 10)
- KRABD4 (KRAB domain containing 4)
- LHX6 (LIM homeobox 6)
- MAPKAPK2 (MAPK activated protein kinase 2)
- MED29 (mediator complex subunit 29)
- MTHFD1L (methylenetetrahydrofolate dehydrogenase (NADP+ dependent) 1 like)
- NLGN2 (neuroligin 2)
- NME1 (NME/NM23 nucleoside diphosphate kinase 1)
- ONECUT2 (one cut homeobox 2)
- OTP (orthopedia homeobox)
- PTEN (phosphatase and tensin homolog)
- PTGIS (prostaglandin I2 synthase)
- RABL3 (RAB, member of RAS oncogene family like 3)
- RTN4RL1 (reticulon 4 receptor like 1)
- SENP5 (SUMO specific peptidase 5)
- SERBP1 (SERPINE1 mRNA binding protein 1)
- SIK2 (salt inducible kinase 2)
- SLC16A13 (solute carrier family 16 member 13)
- SNX11 (sorting nexin 11)
- TBC1D15 (TBC1 domain family member 15)
- TCERG1 (transcription elongation regulator 1)
- TENT5C (terminal nucleotidyltransferase 5C)
- TMED7 (transmembrane p24 trafficking protein 7)
- VTI1B (vesicle transport through interaction with t-SNAREs 1B)
- ZBTB20 (zinc finger and BTB domain containing 20)
- ZNF394 (zinc finger protein 394)
- ZNF667 (zinc finger protein 667)
- ZRSR2P1 (ZRSR2 pseudogene 1)

Predicted targets whose best site is 8mer (14):
- ZNF629 (zinc finger protein 629)
- TNPO1 (transportin 1)
- SOCS6 (suppressor of cytokine signaling 6)
- JOSD1 (Josephin domain containing 1)
- FAT2 (FAT atypical cadherin 2)
- LYSET (lysosomal enzyme trafficking factor)
- ARIH1 (ariadne RBR E3 ubiquitin protein ligase 1)
- AC000003.2
- DCPS (decapping enzyme, scavenger)
- PWP1 (PWP1 homolog, endonuclein)
- APEX1 (apurinic/apyrimidinic endodeoxyribonuclease 1)
- STRN3 (striatin 3)
- CRACD (capping protein inhibiting regulator of actin dynamics)
- NIBAN1 (niban apoptosis regulator 1)

microRNA family: miR-296-3p
